PNRC2 (proline rich nuclear receptor coactivator 2)
Homo sapiens, RegNetwork

Targets (14):
- AR (androgen receptor)
- HNF4A (hepatocyte nuclear factor 4 alpha)
- ESRRA (estrogen related receptor alpha)
- NR5A1 (nuclear receptor subfamily 5 group A member 1)
- RARA (retinoic acid receptor alpha)
- ZBTB16 (zinc finger and BTB domain containing 16)
- HNF4G (hepatocyte nuclear factor 4 gamma)
- RORA (RAR related orphan receptor A)
- ESR2 (estrogen receptor 2)
- NR5A2 (nuclear receptor subfamily 5 group A member 2)
- RORB (RAR related orphan receptor B)
- RARG (retinoic acid receptor gamma)
- ESRRG (estrogen related receptor gamma)
- ESR1 (estrogen receptor 1)
